# membranoproliferative glomerulonephritis

Organism: Mus musculus
Source: Rat Genome Database disease ontology annotations
Evidence codes: IAGP association of genotype and phenotype; IDA direct assay; IEP expression pattern; IMP mutant phenotype; ISO sequence orthology

Chronic glomerulonephritis characterized histologically by proliferation of MESANGIAL CELLS, increase in the MESANGIAL EXTRACELLULAR MATRIX, and a thickening of the glomerular capillary walls. This may appear as a primary disorder or secondary to other diseases including infections and autoimmune disease SYSTEMIC LUPUS ERYTHEMATOSUS. Various subtypes are classified by their abnormal ultrastructures and immune deposits. Hypocomplementemia is a characteristic feature of all types of MPGN.

Genes annotated directly (34):
- Alb (albumin): ISO from CTD PMID:1556257
- Angpt2 (angiopoietin 2): ISO PMID:18272601
- C1qa (complement component 1, q subcomponent, alpha polypeptide): ISO from CTD PMID:8840296
- C3 (complement component 3): IAGP from MouseDO; ISO from ClinVar PMID:24029428
- Ccl2 (C-C motif chemokine ligand 2): treatment, ISO PMID:10411686
- Ccn2 (cellular communication network factor 2): ISO PMID:15172885
- Ccr6 (C-C motif chemokine receptor 6): treatment, ISO PMID:23192593
- Cdk2 (cyclin dependent kinase 2): ISO PMID:17893107
- Cdkn1b (cyclin dependent kinase inhibitor 1B): ISO PMID:16787597
- Cfb (complement factor B): IMP PMID:12091909; ISO PMID:2329415
- Cfh (complement component factor h): IAGP from MouseDO; ISO from CTD PMID:14978182; ISO from ClinVar PMID:17018561
- Cfi (complement component factor i): IDA PMID:18202746; ISO from ClinVar
- Cxcr1 (C-X-C motif chemokine receptor 1): ISO PMID:23336303
- Edn1 (endothelin 1): ISO PMID:8569091 | treatment, ISO PMID:11601021
- Ep300 (E1A binding protein p300): treatment, ISO PMID:24344329
- F5 (coagulation factor V): ISO PMID:15172885
- Fn1 (fibronectin 1): ISO PMID:10082755
- Il1b (interleukin 1 beta): ISO PMID:21871881
- Myoc (myocilin): ISO PMID:15610237
- Pfn1 (profilin 1): ISO PMID:8651905
- Pon1 (paraoxonase 1): ISO from CTD PMID:16175651
- Prf1 (perforin 1 (pore forming protein)): ISO PMID:10886554
- Sparc (secreted acidic cysteine rich glycoprotein): ISO PMID:8644857
- Tgfbr2 (transforming growth factor, beta receptor II): ISO PMID:11703592
- Tlr1 (toll-like receptor 1): IEP PMID:18256364
- Tlr11 (toll-like receptor 11): IEP PMID:18256364
- Tlr2 (toll-like receptor 2): IEP PMID:18256364
- Tlr4 (toll-like receptor 4): IEP PMID:18256364
- Tlr5 (toll-like receptor 5): IEP PMID:18256364
- Tlr6 (toll-like receptor 6): IEP PMID:18256364
- Tlr7 (toll-like receptor 7): IEP PMID:18256364
- Tlr8 (toll-like receptor 8): IEP PMID:18256364
- Tlr9 (toll-like receptor 9): IEP PMID:18256364
- Tslp (thymic stromal lymphopoietin): IAGP from MouseDO; ISO from CTD PMID:17686814

Further genes annotated to more specific terms (4):
Dgke, Foxf1, Inf2, Sox18

Identifier: DOID:2920
Synonyms: chronic glomerulonephritis, lobular; Dense Deposit Disease; Hypocomplementemic Glomerulonephritis; lobular glomerulonephritis; Membranoproliferative Glomerulonephritis, Type I; Mesangiocapillary Glomerulonephritis
Parent terms: is a immune system disease; is a Chronic Mesangial Proliferative Glomerulonephritis
Child terms with annotated genes: nephrotic syndrome type 7 (1); hypotrichosis-lymphedema-telangiectasia-renal defect syndrome (1); Glomerulonephritis with Isolated C3 Deposits and Factor H Deficiency (1); Glomerulopathy with Giant Fibrillar Deposits (3); C3 Glomerulopathy 3 (3)
